Organism: Schizosaccharomyces pombe
Source: PomBase single-locus phenotype annotations

Genes whose perturbation gives this phenotype (2):
- cnp1 (centromere-specific histone H3 CENP-A): cnp1-GFP (fusion_or_chimera, Overexpression, microscopy) PMID:25298518
- pcp1 (gamma tubulin complex linker, pericentrin/kendrin Pcp1): pcp1+ (wild_type, Overexpression, microscopy) PMID:11864908

Phenotype: multiple mitotic spindles
A physical cellular phenotype observed in the vegetative growth phase of the life cycle in which a cell contains more than one mitotic spindle.
Identifier: FYPO:0003754
Synonyms: additional mitotic spindles present during vegetative growth; extra mitotic spindles during vegetative growth; increased number of mitotic spindles; mitotic spindles present in greater numbers during vegetative growth; multiple spindles during mitosis
Parent terms: is a abnormal mitotic spindle
